Organism: Homo sapiens
Source: Enrichr library Rummagene kinases
Set type: gene sets mined from supplementary tables of open-access papers
Resource: https://rummagene.com/

Genes (180):
ACOXL, ACSL5, ADGRB2, AEBP2, AFG3L2, AGPAT4, AGTPBP1, AK8, AMPH, ANKLE2, ANKRD34B, ARHGAP24, ARHGEF17, ARID1B, ARRB1, ARSB, ATP2C1, ATPSCKMT, AVP, AZIN2, CABP2, CACHD1, CACNA1E, CARD11, CCBE1,
CCDC192, CCSER1, CEP170, CEP192, CFAP46, COLGALT2, CPM, CRB1, CSMD2, CTNND2, CYP39A1, DAB1, DDC, DEUP1, DNAJC28, DOCK1, DPYSL3, ECRG4, EDAR, ELF1, EPHA4, EYA2, FADS2, FAM168A, FBXO22,
FHIP1A, FHL2, FHOD3, FPGS, FRMD3, FRY, GALR3, GARNL3, GDPD5, GFI1B, GJA4, GNA12, GPATCH2, GRHPR, GRIK3, GSDME, GSR, HEYL, HHAT, HPCAL4, INPP5A, INPP5K, ITGA3, ITGB4, ITSN1,
JAKMIP1, JPH1, KANSL1L, KCNH8, KCNIP4, KNDC1, LAPTM5, LDLRAD4, LHFPL2, LUM, MACF1, MAMDC2, MAP2, MAP3K4, MAP6, MAST4, MATN4, MELK, METAP1, MFNG, MFSD2A, MON1B, MPP7, MSH3, NCK2,
NDFIP1, NFIA, NIBAN2, NT5C1A, OCA2, ODAD2, OTUD7A, P2RX3, P4HA3, PADI3, PALLD, PALM2AKAP2, PAX5, PDE10A, PDLIM5, PGM1, PGM2L1, PLD5, PLEKHB1, PLG, PLXNA4, PMS2, POLE, PPA2, PPFIA2,
PPIE, PPME1, PRELID3A, PREX2, PRKN, PROM1, PSAT1, PSTPIP1, PTPRA, RAD51AP1, RALGPS1, RBMS3, RFX8, RIN3, RTN4RL2, SACM1L, SASH1, SBSPON, SERP2, SERPINH1, SGPP2, SIT1, SLC12A2, SLC22A3, SLC25A27,
SLC35B3, SLC39A12, SLC43A1, SLC43A3, SMURF2, SMYD3, SORL1, SPACA9, SPINDOC, ST18, STXBP1, SULT1C2, SULT1C3, SULT1C4, SVIL, SYBU, SYT7, TBC1D5, TECPR1, TGFBRAP1, TSHZ3, TSPAN5, TTC6, TTC7B, UNC13B,
UNC80, USH2A, UXS1, VTI1A, VWC2

Set: PMC8009959-41598 2021 86683 MOESM1 ESM.xlsx-XP-CLR JNP-gene Name DCLK3
Study: PMC8009959
